Gene set: regulation of T cell tolerance induction
Species: Homo sapiens
Database: Harmonizome dataset GO Biological Process Annotations 2025
Description: Any process that modulates the frequency, rate, or extent of T cell tolerance induction. (Gene Ontology, GO_0002664)
Link: http://amigo.geneontology.org/amigo/term/GO:0002664
Set type: biological process
Association: gene-biological process associations from curated gene annotations
Measurement: association by literature curation

Genes (7):
CLCF1, FOXP3, HLA-B, HLA-G, IL2RA, LILRB2, TGFBR2
